Organism: Homo sapiens
Source: Harmonizome dataset MW Enzyme Metabolite Associations
Set type: metabolite
Association: protein-metabolite associations from low-throughput or high-throughput metabolomics studies
Measurement: association by data aggregation

Genes (10):
CERS2 CERS6 ASAH1 CERS3 DEGS2 GDF1 ASAH2 CERS5 ACER3 DEGS1

Set: Dihydroceramide
A ceramide consisting of sphinganine in which one of the amino hydrogens is substituted by a fatty acyl group. (Chemical Entities of Biological Interest Ontology, CHEBI_31488)
Link: https://www.kegg.jp/entry/C12126
